Curated Gene Ontology annotations of one organism
Evidence codes: IDA direct assay; ISS sequence or structural similarity

defense response to protozoan (biological process, GO:0042832)
- P0C963 (Putative defense protein 2): involved in, ISS
- Q0Q028 (Putative defense protein 3): involved in, ISS
- Q0Q029 (Putative defense protein 1): involved in, IDA PMID:16857061

extracellular region (cellular component, GO:0005576)
- P0C963: located in, ISS
- Q0Q028: located in, ISS
- Q0Q029: located in, IDA PMID:16857061

Organism: Antheraea mylitta
